Fructose-1,6-bisphosphatase deficiency ORPHA:348
Homo sapiens, Enrichr library Orphanet Augmented 2021

Set type: genes associated with a disease
Resource: http://www.orphadata.org/

Genes (101):
ACP5, AIF1, ALOX5, AOAH, APOBR, AQP9, ASCL2, ASGR2, BATF, BLNK, C1QA, C1QB, CCR1, CCR2, CCR5, CD14, CD300A, CD300C, CD300LB, CD300LF, CD74, CD86, CEBPA, CLEC10A, CLEC12A,
CSF1R, CTSH, CTSS, CXCL16, CYBB, DENND1C, DENND2D, FBP1, FCER1G, FCGR1A, FCGR3A, FGD3, FGR, FOLR2, FPR3, HCK, HK3, IFI30, IGHA1, IL1RN, IRF5, IRF8, ITGAM, ITGB2, JAML,
KCNE3, KCNQ1, LGALS9, LILRA1, LILRB2, LRG1, LY86, LYZ, MARCO, MNDA, MPEG1, MS4A14, MS4A4A, MS4A7, MYO1F, NCF1B, NCF1C, NCF2, NCF4, NFAM1, NOD2, PLBD1, PTAFR, PTPN6, PYCARD,
RBM47, RIPK3, RNASE6, RNASET2, S100A8, S100A9, SERPINA1, SIGLEC1, SIGLEC7, SIGLEC9, SPI1, ST14, SYK, TLR2, TLR5, TLR8, TMEM150B, TMEM176A, TMEM176B, TMEM45B, TNFSF10, TNFSF13, TYROBP, VAMP8, VSIG4,
ZMYND15
